Organism: Mus musculus
Source: CellMarker 2.0
Tissue: Bone marrow
Condition: Undefined

Marker genes (6):
- MHCII: experiment (PMID 31836669)
- MHCI: experiment (PMID 31836669)
- Cd86 (CD86 antigen): experiment (PMID 31836669)
- Entpd1 (ectonucleoside triphosphate diphosphohydrolase 1): experiment (PMID 31836669)
- Mrc1 (mannose receptor, C type 1): reported as CD206; experiment (PMID 31836669)
- Cd274 (CD274 antigen): experiment (PMID 31836669)

Cell type: Myeloid derived suppressor cell (MDSC), Bone marrow, Undefined
Cell Ontology: CL:0000889
Papers: GCN9 drives macrophage and MDSC function and immunosuppression in the tumor microenvironment. Science immunology 2019 (PMID 31836669)
